Organism: Homo sapiens
Source: DisGeNET, all sources
Class: Disease or Syndrome

Score 0.3 or more (2):
- F5 (coagulation factor V)
- JAK2 (Janus kinase 2)

Score 0.1 to 0.3 (3):
- TET2 (tet methylcytosine dioxygenase 2)
- CD55 (CD55 molecule (Cromer blood group))
- MPL (MPL proto-oncogene, thrombopoietin receptor)

Score below 0.1, mostly text-mined (19):
- F2 (coagulation factor II, thrombin)
- SERPINE1 (serpin family E member 1)
- AFP (alpha fetoprotein)
- SERPINC1 (serpin family C member 1)
- BCS1L (BCS1 ubiquinol-cytochrome c reductase complex chaperone)
- CALR (calreticulin)
- CYP2C9 (cytochrome P450 family 2 subfamily C member 9)
- DBI (diazepam binding inhibitor, acyl-CoA binding protein)
- EPO (erythropoietin)
- GPLD1 (glycosylphosphatidylinositol specific phospholipase D1)
- LCN2 (lipocalin 2)
- MMP7 (matrix metallopeptidase 7)
- MTHFR (methylenetetrahydrofolate reductase)
- PROC (protein C, inactivator of coagulation factors Va and VIIIa)
- THBS1 (thrombospondin 1)
- GFI1B (growth factor independent 1B transcriptional repressor)
- STMN2 (stathmin 2)
- VKORC1 (vitamin K epoxide reductase complex subunit 1)
- ZNF469 (zinc finger protein 469)

Disease: Budd-Chiari Syndrome
UMLS: C0856761
